Necrotizing Enterocolitis
Homo sapiens, Harmonizome dataset DisGeNET Gene-Disease Associations

Link: https://www.disgenet.org/browser/0/1/0/C0520459
Set type: disease
Association: gene-disease associations curated from genetic association studies
Measurement: genetic association by data aggregation from genome-wide association and other genetic association studies

Genes (100):
SMAD7 IKBKG DEFB4A ARRB2 DEFB4B IL22 TOLLIP IL11 LTF NOS2 TLR5 SLC10A2 CD14 MT-CO2 PTGS2 CTNNB1 MIF TLR2 CCR9 TJP1 TLR1 CRP TLR4 SORD ADCY4
ACTA1 MBL2 PTAFR LGALS2 CD40LG IL4 IL23R IGF1 TUBB CAV1 NR1I2 NDUFS7 MMP3 PARK7 THBD IL18 CPS1 MAPK8 TLR9 MUC2 EPO TNF LGR5 ENO1 PPARG
ALDH2 SLC25A10 IL17A REN MAP3K5 HMGB1 VIP IL4R CLDN2 SOD2 ASL AKR1A1 IL1B NOD2 IL33 HSPA9 ALB FOXA1 TLR3 FCGRT DEFB103A IL23A IL10RB ACADM CRHR1
TLR7 NOS3 GLRX DEFB103B DEFA6 PARP1 SIGIRR BANP CD40 ATG16L1 CRYL1 SNAI3 IL10 IRF5 HGF TGFB2 FCN1 OAT VEGFA CRHR2 EGFR HBEGF TLR6 EGF IL6
